Organism: Mus musculus
Source: miEAA, miRTarBase mature

microRNAs (5):
- mmu-miR-324-3p
- mmu-miR-34b-5p
- mmu-miR-26a-5p
- mmu-miR-362-5p
- mmu-miR-181a-5p

microRNA set: Gprin3
